Organism: Homo sapiens
Source: ChEA3 tissue library, prostate
Content: genes co-expressed with the factor in samples of this tissue

Co-expressed genes (300):
SPPL2B, ZNRF2P1, POM121L14P, C19orf48P, RP1-4G17.5, MLC1, CTD-3148I10.9, NMRK2, AC020983.5, RP11-305B6.1, GNAQP1, HSPA8P18, SETP5, IGKV1D-42, SDR42E1P5, CDC42P2, SPMAP2L, ZNF807P, RP5-828K20.1, CD177P1, GDI2P1, CTRB2, RPL6P27, XXBAC-B33L19.15, RP1-99E18.2,
ZC3H4, CFAP73, TENT5D, PNLIP, RP11-1012A1.4, RP11-729L2.2, YWHAZP3, RLIMP2, GNGT2, INTS6P1, MTCO1P22, RP11-386M24.4, AP5B1, IGBP1P4, ZGPAT, CRTC1, RP11-47F1.1, RP11-927P21.7, CLIC4P1, DGCR8, VSIG4, RPL12P17, RP11-490H24.5, GOLGA6L17P, COX20P1,
USF2, TMEM255A, RPL13AP25, WAS, AL358113.1, TMEM86B, PLD4, ZNF322P1, ANAPC1P1, SBF1, AL049829.1, RP4-814D15.1, ENPP7P12, SNHG32, C8orf44-SGK3, PPP1R16B, FAAP100, RP11-340I6.6, PIGY, TMED10P1, RPS11P5, CIC, TRO, TCAF1P1, PACS2,
FOXK1, RWDD4P1, MEGF8, CTC1, NOP53, EXTL3, AQP6, DMPK, RP11-345J4.3, RP11-20I23.1, NTN1, CASKIN2, LIME1, PPP1R37, ATG2A, ZNF710, RBMX, DHX34, JADE2, MYADML, RP11-545A16.3, CAMTA2, RPTOR, RAPGEF1, PRR12,
SCAND3, CTF1, TMEM94, CSKMT, FZR1, CDS2, HES7, LENG9, PPP6R2, CEP170B, ABL1, CELSR1, PRX, LRP5, CAMSAP3, FAM53B, SIGLEC1, ZNF75A, FBRS, PTPN23, RABGGTB, RP11-958N24.1, RP4-575N6.2, ZNF853, RP11-701H24.9,
SCN4B, TMSB4XP4, TNRC18, RP11-249L21.4, KRABD3, TMEM107, CSNK1D, SIX5, DDX39B, SHLD2P3, UBAP2, PPM1F, NOXA1, ZBTB7A, RPL14P1, KLHL36, EBF4, RP11-302B13.1, PCNX3, RAVER1, PDGFRL, MED25, HDAC5, PKDREJ, SETD1A,
ASXL1, RP11-514O12.4, ZC3H7B, RPAP1, DPP9, FHIP2B, KCNT1, NEK2P4, KLF13, SPON1, TSC2, TLR7, SCAF1, GPSM1, LMF2, REXO1, COQ8B, KLF15, C19orf47, SH2B1, INTS1, VPS9D1, TEPSIN, GATM, MTA1,
PHB1P19, NOTCH3, SF3A2, HCFC1, AJM1, BICRA, ULK1, APBA3, RTEL1P1, PLXNB2, KMT2B, KDM5C, MAP3K3, AKT1S1, MAGED4, MAPK7, ADCY3, SPHK2, GAL3ST4, RASIP1, PLXNB1, TSC22D4, ZCCHC14, SGSM2, ZNF142,
NBEAL2, ARHGEF1, NOTO, MIR1915HG, ZNF865, UST, SCN1B, POFUT2, MARK2, SMAD7, LEMD2, TAFA5, GIPC3, MTMR8, PITPNM1, HTT, SYNGAP1, SPRR2E, TBC1D17, MBTPS1, FCGBP, PKD1, STRN4, PRSS2, GMEB2,
KLHL25, CD300A, PCDHGB6, DNAJC5, AXIN1, AC009961.2, SYMPK, FBRSL1, RNF31, RAB11B, C19orf44, LIPE, KLC2, C22orf23, BLTP3A, CUEDC1, SBNO2, MIER2, NID2, CPAMD8, TRIM8, RPL23A, HELZ2, CAPN15, INPPL1,
CCL3L3, TLE2, NLGN2, PIP5K1C, TBC1D25, ZNF335, ZNF219, NCOR2, TYK2, PPP1R12C, PCDH10, EXD3, GLIS2, ZNF862, MTSS2, MLLT6, BCL9L, CACTIN, MAP3K11, ERF, ZNF316, MN1, TSNARE1, TRAF7, TBC1D16,
SMO, ARHGAP33, FOXP4, DOT1L, TJAP1, BAZ2A, FBXO46, BAHCC1, CSK, JKAMP, ZMIZ2, CNNM3, AGAP3, TLN1, PKD1P1, NDST1, EML3, PCDH8, LZTR1, STARD3, OGFR, GRK2, AP2A1, ADCY6, PITPNM2

Transcription factor: RFX1 (regulatory factor X1)
